H3K27ac_MCF-7_hg19_1 (part 3 of 3)
Homo sapiens, Harmonizome dataset ENCODE Histone Modification Site Profiles

Set type: histone modification site profile
Association: gene-histone modification site profile associations by modification of histone near gene in cell line
Measurement: histone DNA-binding by ChIP-seq

Genes, continued:
WASL, ANLN, C1GALT1C1, CABIN1, TTC7A, SYMPK, ABITRAM, SPATA13, ATF4, UQCC5, MINDY1, MYO19, UTP3, PSMD9, HIRIP3, PTGES3, REST, ADPGK, UBR2, TMEM177, RNF20, HPS5, PDCD7, ST7L, GCFC2,
CPSF1, DEK, KIF5B, DENND4B, ZNF678, CSE1L, RAB4B-EGLN2, TTI1, FBXO7, HCAR1, IMPDH2, TAF15, SCARNA2, OTUD1, LRR1, RNF139, LONP2, PSME2, IRF3, SNX3, MPHOSPH10, MAN2C1, TMEM109, BAG4, SNORA17A,
TDP1, POLR3C, PRSS8, TTI2, FLJ42393, PIGO, STK35, TBCA, SPTBN2, ENKUR, TYW1B, ATL3, CFLAR, KLHL9, SOX12, ZNF433, PSMD5, RPS27A, GPCPD1, RAD1, OTULIN, XPO5, EMD, DDIT4, CCAR1,
NIFK, TMEM222, H3C6, CLPTM1, EPN3, BBS4, SETD9, FEM1B, EMC8, UQCC6, HR, LOC646903, ELP3, UBALD1, SP1, PRSS27, MIR1915HG, TMEM260, UQCR10, SIPA1L3, HSDL2, NDUFAF6, MRPS28, TMEM187, SLC17A5,
ILKAP, CCDC66, UBE2J2, NDRG1, MIR205HG, ATP6V0E1, ACOX1, TEN1, ZC3HC1, IKZF2, WDR5B, CUX1, NELFA, AAAS, ZNF697, RERE, EIF4A1, H3C13, ANXA2R, PPP1R8, PMF1-BGLAP, FAHD1, HSD3B7, RHOV, DDX5,
MECOM, ARRDC1-AS1, PHOSPHO2-KLHL23, RPL17, ZNF707, FBXW4, JKAMP, SHMT2, RAE1, IKBKG, MTAP, FBXO8, WSB1, HNRNPUL2-BSCL2, PPP4R3B, ANXA9, KLF4, VMA21, SNRPB, INTS14, UBXN2B, ZNF317, C1orf21, ASAH1, SPDL1,
CCDC142, LOC344967, HSD17B4, BNIPL, ZNF219, STX6, ERCC1, USP48, PREX1, ZNF234, CALHM2, GTF3C4, ZNF25, MACROH2A1, RRS1, EPS15, MGME1, DNAJC1, PET100, PXN, SPIN1, S100A16, ETV6, JTB, CCNI,
TBL1XR1, SWT1, MIR659, MB21D2, SNORD77, CIP2A, OSBPL9, MIR4651, TOMM6, KRTCAP2, RNF167, DECR1, CARMIL1, NFX1, PHC3, SNRPC, ZNF816-ZNF321P, HEATR4, POLR3B, POGLUT3, DHRS4, ZNF526, SLC26A11, ATF2, GANAB,
MIR3622B, MED23, PMPCB, ZBED8, ARL8B, JAGN1, PSMA4, DYNC2H1, EEF2, INTS1, HGS, CDCA4, SARS1, SEMA3C, PTGR3, EHD1, CREB3, MAD2L1BP, TADA2A, DIABLO, SNORD59A, NUFIP2, ANKRD13C, GTF2I, MIR760,
LOC391322, DHRS12, NAMPT, NMT1, POLR2K, CALR, ZNF429, SFR1, LETMD1, FBXW11, USP42, PUS10, DENND2C, NEK11, C1QTNF6, STUB1, IRX5, RUVBL1, INTS11, HACL2, RAB9A, AKR7A2, YAE1, ACAA1, ADH5,
EWSR1, HIPK1, CRADD, R3HDM1, GSTCD, BRIP1, MED19, LZIC, APMAP, DUSP28, DSTN, EIF5B, LNX1, RPL32, UBIAD1, SFXN1, RPL26L1, UBXN4, PRKAG1, ATG7, BACE2, H2AC20, HIGD2A, HYOU1, NEO1,
SLC9B1, FKBP14, LMNA, RPP25L, HSPD1, STK39, FBXO22, SQOR, HDAC8, TXLNA, PIK3R1, MLST8, AMFR, TNRC6B, NFKBIZ, CRABP2, MOCOS, TMEM54, PDAP1, IRAK1BP1, ISOC1, ZNF335, STXBP5, MRPL42, ENO1-AS1,
HCG11, HAPSTR1, SAMD12-AS1, NKIRAS2, FBXO42, TGOLN2, ESR1, ERLIN1, KCTD11, C9orf152, SHOC2, CAMSAP1, ERI2, PCDH1, KLHL28, DHX15, MRPS9, KLK6, MEIG1, NDUFS4, SNRPA, PROS1, TUBD1, SNORA13, CMTR2,
GSS, TSPAN14, TSPAN1, EMC9, INO80E, IER2, GPRC5A, RPS6KA1, FCHO2, CDC42BPG, P4HTM, MTMR14, MCFD2, MIR200C, LINC01816, USP30, RNF13, DDX27, NECAP1, VAMP5, TP53BP2, TMOD3, HAGHL, RHBDF2, FUBP3,
TIPIN, ISG20L2, PCIF1, USP34, RPL36A, DOCK6, ECE1, KLF3, STX4, PAIP2, ENC1, CLIC3, MTCP1, RNPS1, AUNIP, LOC100507557, PCNX4, ITGB1BP1, LOC90246, TSACC, LOC100268168, INTS3, TMEM135, BUD23, ZNF776,
SSH2, MARCHF7, ATXN7L2, WDSUB1, ARHGEF2, OTUD6B, LRRC28, CDC42SE1, AMOTL2, ACP3, PSRC1, COX11, ISG15, CNPY3, PEX11A, GEMIN8, COPA, MBLAC2, SPSB1, PAM16, MBLAC1, RNF144B, SNORD49B, GPATCH4, LOC100506083,
ZKSCAN2, PRDM6, FMO5, YARS2, FAIM, TIPRL, CDKN2C, C8orf44-SGK3, SF3B1, FBP1, H2AC17, DMTF1, NPC1L1, BOK, NFIA, CSGALNACT2, MLPH, ZBED6, GYS1, LEKR1, ITFG2, GTF2H1, PLIN3, XPO4, SPCS1,
SNORA26, VPS72, MIR3926-1, SNORA14B, TYW3, SP2, PCF11, JOSD1, CTBP1-DT, PSME1, FBXL3, NEK6, CTSO, STAU2, SLC25A43, SLC35B3, SNCG, EIPR1, LHX1, RB1CC1, ASXL2, RAPGEF6, TAX1BP1, EIF4H, SNX5,
CHMP2B, EFTUD2, PLA2G4B, FRMD8, MAPKAP1, TMEM129, ABHD10, FANCC, HIGD1A, BMP5, KDM2B, TXNDC15, BLTP3B, ASB8, B3GNT1, GTF2E1, ASPH, ISL2, ZG16B, MAL2, MAP3K20, GPR137, SNHG1, MNX1, NUBP2,
ZNF552, TRAPPC3, IL13RA1, IRS1, PIERCE1, SORT1, PBK, BOD1L1, FAM241A, DCAF8, SNORD16, MAVS, COX7A2, OSGEP, RPL10, DHFR2, ASAH2B, AKIRIN2, NR2C2, CEP70, ERCC6L2-AS1, UTP4, NPY1R, C14orf93, CRNDE,
IFRD1, G2E3, KPNA2, STRAP, METTL23, RBM22, AGAP3, PLOD2, NDC80, TAF9, TMPPE, SNAP23, AZI2, IRX2, GRAMD1A, LOC257396, MIR4754, CLDN7, GLT8D1, RAB5C, OTUB1, PRPF38B, RBM15, GPS2, STARD13,
PDF, MIR636, GIPC1, ARHGAP27, PRR34, MIR26B, SYVN1, TAF10, HOMER1, TRPV3, GMFB, OSBPL8, TMEM51, POGK, PWWP2A, MRPL57, AP2M1, POLR2I, APH1A, ZNF227, RPL13AP20, AP5M1, SLC24A3, ZNF274, KLHDC4,
ZNF391, CPLANE1, SRXN1, MKKS, ANKRD39, CALCOCO2, BAGE4, CCDC6, LINC03033, HAUS8, BORCS7-ASMT, HNRNPA2B1, CLASP1, THBD, TNFSF9, MRPL27, QTMAN, SERPINI1, BRD9, RPS14, CFAP20DC, RALGAPA1, HNRNPK, PLPP6, RPAP2,
SLC4A2, MTX1, ALDH4A1, AFTPH, ETNK1, H2BC8, CNPY4, NTMT1, PEX11B, ZNF3, MIR320B1, SEC22C, EPB41L4A-AS1, RUSC1-AS1, NDUFB11, WEE1, CEP192, TUBGCP3, SUCO, ARL6, ZNF764, TTC14, PSMA3-AS1, IFIH1, SLC9A3-OT1,
SPECC1L, RBM4B, CWC27, SLC25A45, TAF12, MTERF3, TCP11L1, SUMF1, RFC2, HDLBP, LOC100288748, TRIM56, MCMDC2, PYROXD2, MED20, SIRT6, ANKRD26, RHBG, RPS13, ATL1, CELSR1, SNORD104, LOC100129917, DUSP8, RWDD3,
MYH16, GALNT7, MGA, EXD3, HILPDA, KCTD3, SRP14, ZNF830, TBC1D5, ENO3, H2BC21, HDHD5-AS1, PDE6D, H4C16, GATA3, JRK, MMADHC, CTCF, RTN4, DALRD3, COPS4, TAB3, CHEK2, DDX3X, MRPL32,
IDH3G, ZNF793, CDK10, MIR661, SRSF10, PARP9, ARFIP2, MTSS2, POU2F3, RPS20, DBT, PTPN1, SNORD43, EEF1AKMT3, SH3BGR, SCARNA27, SEC23B, ZNF473, APRT, NHSL3, DAZAP2, SUPT16H, PSMC3, TES, MRPL20,
NAT8B, PRKCI, ZNF623, BCL2L13, RHOD, LRIG2, CITED4, CREM, AJUBA, EIF5A, SNORA50C, AASDH, SCAND2P, AGAP11, NSRP1, CKS1B, SNX4, USP5, CHIC1, CFDP1, ACBD6, OST4, KIF22, HAUS6, CNOT8,
LAD1, LRIG3, STAT6, C19orf53, ANAPC15, ARFGAP1, SETD4, PKN2, AKAP8, RBM34, COQ3, ZSCAN16, B3GAT3, PAN3-AS1, HSDL1, SLC38A9, ZNF688, ACTR3, MRPS7, MAPKAPK5-AS1, ATG5, H2BC14, SEM1, C21orf91, TMCO4,
MAN1A2, SNU13, PXT1, LOC100506746, U2AF2, SNX21, GAPVD1, GPATCH1, KLHL8, RANGAP1, FUT1, C5AR2, YBX1, H2BC20P, RFC4, CC2D1B, GPBP1, RHPN1, ZNF514, AP1S1, ARL8A, GABPB1, USP7, SMURF1, EIF3J,
MIX23, PIEZO1, COQ7, MAB21L3, CELF1, DHX8, CASP8, RAB27A, TTC39B, POLE3, QARS, MYD88, TRMT5, EEF1A1, TXNDC12, TKFC, HPCAL1, SLC31A1, HOXC13, FSBP, ZNF331, ZNF566, EMSY, PPME1, MRPL13,
PPP5C, HLA-E, CCZ1B, SLC25A11, LOC728752, NDUFV2, MIR141, HEXIM2, NCK1, PEX39, ADGRE5, SLC7A5P2, SGK3, EPN1, SNORD1C, HIGD2B, MIR125A, MPDU1, ATP6V1E1, RAB26, TNFRSF1A, ARIH2OS, SPDEF, HBS1L, ZBTB4,
TTC23, H3C4, ANXA7, UBA6, PNISR, SNORA7B, POLR3G, TRPS1, ZNF770, TMEM39B, ATE1, SNRPE, SNORD52, CD99P1, ATP5PB, MYADM, NONO, UBXN8, SNRPF, RMDN1, B9D2, HS2ST1, CCDC120, BLOC1S3, AP1G1,
C11ORF48, SPRYD4, CREB1, PPP4R1L, ATOSA, HAUS4, PTPN6, ZNF146, MCCC1, LOC100129361, SRSF9, NACA4P, PSMC5, MRPL9, NPY5R, FSAF1, DDX49, NUF2, BSDC1, TBC1D2B, CPSF4, PYY2, MRPL19, KDM7A, PSMA7,
SMARCAD1, FOXN2, PPP1R14B, INSIG1, COMMD3, GMEB2, ACYP2, MMAA, C16orf95, DUS4L, CHM, GDPD1, LGALS3, GMPPA, TSPAN13, MZT2A, PPDPF, PPA2, ANP32A, NYNRIN, MEF2A, NDUFAF3, ZNF687, MTMR1, SRSF2,
HNRNPUL2, ZFAND2A, EEF2K, FRAT2, MRPS23, ATP5IF1, LINC00111, EEIG1, RAB4B, POLR3GL, DCTN1, RBM47, SLC35G6, LGALS8, ACOT4, SLC35A3, OSER1, AFF4, DCAF16, PCDHA6, PKP4, STX10, CDC27, CAPN7, HDAC2,
RAP2A, CNOT6, RALGAPA2, TRAF7, TBCK, PHTF2, RNU4ATAC, NDUFA5, IDH2, MIR2110, ANKRD34A, ZNF302, ZNF181, SELENOT, F11R, ARRDC1, IRX2-DT, COPE, ARF3, EZH2, SNRPB2, EBPL, ZYX, DDX21, ERMARD,
SNORA9, FBXL8, PBDC1, CCT5, TMEM60, KCNK15, SRP68, MRPL11, ZCCHC17, SENP6, IL17RC, DHFR, BZW1, RBM48, KLLN, CLCN7, CYB5D1, SPAG9, CCDC174, CRCP, SFPQ, GRK6, MNT, CPTP, LOC284080,
FBXL19, GULP1, SETD3, UBE2Q2, OCLN, TMEM208, POMT2, ASCC1, PLXNB1, IMPACT, S100A3, FBXL19-AS1, RINT1, CSTF1, ATF6B, BIRC6, GLB1, TMEM14B, ATP6V1B2, XPOT, PSMC1, MLEC, OAZ3, NDUFAF1, FBXO16,
SSH3, PEDS1, ST3GAL1, ATP2B4, RPS8, RPL21P28, RPL9, SSH1, DSG2, RELA, GNAQ, DERL2, CLU, METAP2, PPIG, ARPC5L, SLMO2-ATP5E, SEC61G, SNORA7A, LDLR, FTSJ3, XTBD1, SYNGR4, EMB, RNFT1,
MST1P2, BAZ1A, NR1D1, UBE2D4, TGFBRAP1, PFAS, IRGQ, RBKS, CPSF7, GATD3, RTF1, GREP1, CENPL, LIN7C, MAFK, NBN, MAP3K6, THSD1P1, INF2, NUP85, IL4I1, CD164, GPRC5C, QNG1, PEX12,
ABHD14A, HNRNPAB, ECHDC1, ZG16, COG4, LOC100287944, KHDC1, PEX16, ZNF300, BAIAP2, TUT7, SAP30BP, RND3, KDELR1, SNRPD2, LUC7L3, MAPK1, RBBP5, LPIN3, TIGD1, CTDSP1, YIPF3, MEX3B, DNAJC27, CHI3L2,
USP43, ZRANB3, POLR3A, MIR3193, NCOA3, CFAP61, NDUFS5, ING1, PIGH, OGT, ZNF100, RNF135, PSMB1, MDM4, MMP17, COX4I1, ACAD9, THOC7, CNPY2, PPP4R1, DDX19A, EIF2B2, PCM1, AGO3, UTP15,
CYBC1, PRKAR1B, GJB7, TRPT1, RPS11, MIR3184, H3C12, SLC4A10, ATRX, SFSWAP, ASXL1, SNHG12, ZNF564, BBS5, PLEKHG2, FTH1, MIR1204, SWAP70, ELK1, EDRF1, MIR1281, TMED3, SLC25A3, PIGT, SNORA57,
TMEM267, CPSF3, CCDC186, ANKRD42, SRSF4, TM9SF2, ESPN, CCDC137, RNF121, KANK2, ZNF581, HNRNPU, UTP18, SNRPD3, SEMA3F, NAXE, VPS45, KLHL42, CALM3, MLH1, LOC256880, DNAH3, MIR4426, KATNB1, ZNF680,
GAB2, POLI, FAS, ZBTB25, SNAPC3, CSK, NAPA, PCBD2, DUT, LOC100507250, DCUN1D3, SPHK2, RSPH1, BLOC1S5-TXNDC5, SPINT2, TYW2, COX10, SLC44A1, MCRS1, CDKL3, FOXO3, DPP3, NANP, BEST1, WDR25,
NFIL3, CHMP3, SINHCAF, RIGI, MRPS30, ZNF837, MIR4741, H2AX, PPP1R3D, VAPB, LOC643770, MRPL1, PGAM1, YJU2, MIR4252, CENPT, GFUS, ZFYVE19, EMC6, MYH7B, NRCAM, TSSK6, RPL14, SUPT20H, NSMAF,
FAM110C, MC1R, GPN2, PRR15, PDCD6IP, MAP3K8, TROAP, NDUFS1, HMBOX1, RNF123, RNASEK, PRDX2, ZRANB2, DCTN5, TRIM59, LCN2, SBDS, C2CD5, MAPK10, SEC22B, DSCAM-AS1, MAPK8IP3, MIR3197, ABCC5, LRRC41,
PROSER3, RASSF8, GRIPAP1, UBQLN1, BANP, NCKIPSD, NDUFC2-KCTD14, SCAND1, CAP2, CERCAM, MED15, PPFIBP1, ZNF644, BCL9, GPATCH3, ARID4B, HDAC3, EIF3I, AZIN1, ITGB8, ATXN7L3B, PLEKHB2, AHSA2P, GRPEL2, AP4M1,
MISP, MYLIP, HCG18, TMEM9B, RGS9BP, WAPL, NINJ1, RNF32, LOC100132356, CBS, ADAM9, RMND1, RPS9, KIF24, RPS24, EXOC3, WDR89, MSRB1, SETMAR, ENTR1, TNFSF10, ZNF565, LAMTOR5, RHOBTB3, ABCC10,
UBE2Q1, SCAF11, PIN4, TMTC2, ZBTB37, MIR425, DNAJC13, LPP, PUS7L, SNORA38, ZNF341, FCSK, MSRA, ZNF20, SLC38A6, THNSL1, UBE2I, ARAF, SSNA1, DCP1A, TEX10, CHD3, PMEL, IFNAR1, RRAGA,
CDC45, PIP5K1A, TIMCC, ISG20, ANXA6, ISY1, LOC100289361, IFT122, RNF169, EMC2, ZNF18, C15orf40, ZNF808, MRTO4, SERTAD3, ZFAT, DRG2, UBE2B, ASS1, FBXW2, UBAP2L, NPM1, HYCC2, MKLN1, RPS2,
NEK8, LIN37, TMEM183BP, NRP1, KLHL18, ARGLU1, MIR639, DNMT1, SLC25A28, EXO1, RABIF, ARPC2, ARL4A, ABCD1, JUN, CAMTA2, ACVR2B, SERPINA3, H2BC15, PTK2, ARHGEF17, SLC9A1, SEC24C, PUM1, AXDND1,
PNP, TUFT1, POLR1H, HADHA, UNKL, SNORD45C, NUDT5, ITPK1, MIR3613, MRRF, MUC20, H3-3A, MESP1, GFPT1, CIB3, PTPN14, RAD51C, USP10, PRMT5, PPP2R1A, GBA1LP, WDR33, CAMTA1, ACP6, MRPS35,
MED7, CILK1, CTR9, COPS6, LRRFIP2, RPN1, ZNF766, PPP3CA-DT, PRPF4, EFCAB13, AHSA1, FAM168B, AP1AR, COPB2, TARS2, ZSCAN25, TAOK3, VIPR1, NCBP2, CARD9, NPDC1, ERCC5, KYAT1, COPS8, TNPO1,
NUCB2, AFG2A, CTDSP2, LOC100289495, TKT, COA5, MCRIP2, TMEM126B, DNPEP, MAPT, MITD1, EPS8, NMRAL1, VAMP4, H1-10-AS1, MIR22HG, IRF2BP1, TM4SF1, PGBD4, H1-4, LIPT1, TADA3, RNF224, PPRC1, CPEB4,
TNRC6A, PDRG1, TPD52, PPOX, DUSP6, CARF, MSL2, MCM5, RBM8A, FAM184A, ESRP2, EEF1B2, PLCD3, MRPL40, CNBP, CDK4, SMIM5, ATP5PF, EPHX1, HNRNPL, SNORD76, RBM14-RBM4, ZNF761, MGRN1, PDHX,
NOS1AP, FAM168A, NDUFB1, ZSWIM5, IL4R, C14orf119, ZNF174, ERCC6, SENP1, ZNF500, HNRNPUL1, CARD8, ZNF816, CHCHD5, LOC100630918, BBS9, SHF, NEAT1, MRPS18C, NR2F6, PFKM, ELOB, LRRC8D, MIEF2, MYO1B,
NPRL3, MANBAL, VCPIP1, MGAT4B, EEF1G, MIR4434, FARSA, INPP5B, DRC3, CDC50B, GRHL1, ZNF575, BUB3, COPZ1, CERS2, TMEM65, ARL5B, CMC4, PFDN2, H4C1, LOC100507217, MIR762, IFT38, TMX2, GPKOW,
EPPK1, SYT8, DNAJC15, FASTKD1, URM1, DUSP1, RPL22L1, BRINP3, TRIB3, IER3, SIX4, SLC2A10, MTO1, CELSR2, RABGEF1, RAD23B, SS18, ZNF845, RELL2, TBL1X, PARP16, ADAT3, CA5BP1, ESRP1, SKA2,
INTS6, DCPS, KCTD20, YIPF6, EP400, DIDO1, ABCF2, USP4, AP3S1, PFN4, ATP5MK, SMARCC1, NSUN6, RSBN1L, BAGE3, SAMTOR, TSLIG3B, RPS15A, AP3M1, EMG1, LOC100130992, REL, SCRN3, HACD2, LOC283335,
LRCH1, FNTB, SNORA70, NOC2L, SNORD65, HMGN2, MYO10, DLG5, FHIP2B, CHMP4C, MSH2, HDAC11, TNIP2, ANO6, UBB, ARL16, MBD4, AMPD2, H2BC7, TRAPPC8, DHCR24, TFRC, DHCR7, TMUB1, KCNK6,
LDAF1, SOX2, BTG2, LINC00612, INTS8, MTR, PCMTD1, ETFB, RABEPK, MAP4K5, IGFBP4, MIR3199-1, CHPT1, SQSTM1, LMAN2L, DNAJC5, YOD1, CPT1A, MINDY3, MYSM1, WDFY3-AS2, TAF13, MEAF6, LOC100289230, ODR4,
GUF1, NRAP, RIOK2, TOR3A, CLIP1, KDM4C, SMG1, TMLHE, PJVK, SNORD12B, EFNA1, HINT1, GPI, LZTR1, LOC652276, TMEM186, SLC35F6, LCOR, MARCKS, LCA5L, HSP90AA1, NUCLEOLIN, RORC, CSTF2T, PLAA,
CATSPERD, RP9P, MTMR11, SNX10, KRT13, PLD1, BOD1, DCUN1D5, MACC1, S100A1, NDUFAF7, S100PBP, TRAPPC14, ATG14, ILF2, NUDT2, TSPYL4, ZMYM2, BMPR2, SHC3, DHX36, CCDC117, SNHG20, NABP2, ELP4,
RBM14, KYNU, ATP23, DAPK3, CDK5RAP3, MANF, FBXO17, CLDN4, C19orf73, UBQLN2, COX14, TOB2, TOX4, GSK3B, NPAT, USP15, LINC01555, BAGE5, FUS, P4HB, PABPC1L, C2orf15, PPP2R5A, ARMCX5, ATP1A1,
MREG, FLOT2, DORIP1, DDRGK1, DLX1, BZW2, PATZ1, DENND3, RIC8A, PKNOX1, HYAL3, MFN2, PLA2G4F, ZNF836, MIR497, TREX1, SLC25A53, CPEB3, HMMR, DEDD, SOS1, NRAS, B2M, MYL6B, WTAP,
ZHX1-C8orf76, GPR19, PIGB, CFAP418, XBP1, POLH, HINT3, HYPK, MORN4, BRI3BP, JARID2, WBP1L, KLF7, DARS1, RALGPS2, VEZF1, MTF2, RAB20, RPL6, IPO11, FAABTP, CHCHD2, TST, SNORA44, CRELD1,
RPL34, AIG1, ZNF562, HHAT, SGSM2, LOC730668, KDM3B, TMPO, ZNF783, CLDND1, DNAJC7, PCNP, LOC100131564, PLS1, KIAA1328, FBXO11, LOC100288181, ADGRG6, GSTO1, FLCN, RPL13AP5, COPS2, SEC24B, RPS26, DDX1,
PCBP2, S100A9, GALC, ODAD1, PPP1R37, AAGAB, OPA3, DNAJC3, GNPAT, EED, GNL3, MTA2, NAT10, CLTB, NCAPG2, TRIP13, MAEA, AFG3L2, TXNRD2, CACNG4, DSTYK, KBTBD3, TEP1, PTMA, ZNF121,
GNAI3, TFE3, CLCN6, PSMA5, FNIP1, DDX19B, TEDC1, WDR74, FMN1, PAK2, SNX24, ATPAF1, YTHDF2, SPG21, NCOA2, INO80D, BDKRB2, CMC1, VMA22, ARMC1, DNAAF3, TSTD2, THAP1, DCP1B, CEP350,
ARHGAP21, CCDC43, RBPMS, SPACA6, ATXN7L1, ADAM15, GGCX, DNAJC19, SCARB1, ELOVL2, IRX4, MIR611, ZNF14, LOC100130880, CDC42BPA, CARD19, NIPSNAP2, CAST, DHX9, CIDECP1, DNAJB9, EXOSC8, ZNF846, GNL3L, FKBP3,
CDC73, ICE2, QPCTL, ADAR, ZSWIM4, DBR1, PNRC1, TIPARP, H3C1, ZNF446, GDAP1, BCLAF1, LOC286059, H3-3B, ZNF410, FLNA, TMEM132A, PTPN4, RTN3, SRD5A1, FOXJ3, CAPNS1, ASB16-AS1, SDCCAG8, TRIM3,
LAMB2, DLG4, CSNK1A1, CCSER1, RETSAT, NANS, THOC6, ENAH, CLN5, CREBZF, PIP5KL1, EXOSC5, SH2D4A, NUP37, CDK2AP1, SAMD1, HLTF, HMGN3, UBR1, MLF2, COMMD2, NMI, EP300, DUSP11, SNRNP200,
PTEN, MIR3150B, PLEKHM2, DCUN1D2, GOSR2, COQ4, RITA1, PBLD, H2AC25, KRR1, GRB7, AP2S1, MIR4523, BAG1, EVPLL, MCC, ENY2, IL17RE, MIR3616, TPT1, CCDC78, RPS10, GADD45GIP1, TMED4, VASN,
RBSN, PRORSD1P, ARPC4, THAP7-AS1, MIR4669, ENTPD6, B9D1, UBE4B, PSPC1, REEP3, HSPA8, NTAN1, PPP2CA, GLE1, CYB561D2, APBB3, MEF2D, TPP2, ABI1, SH3GLB2, NHLRC3, M6PR, PPP3CA, CAAP1, NAA40,
EME1, SCFD1, MAT2A, FMC1, TOP2B, MIR4429, KRIT1, TRIP12, S100A13, FKBP2, GAS5, ITGAV, LOC100506023, ZZEF1, NSD3, POLR2G, RPL27A, POC1B-GALNT4, TTC41P, SUGT1P3, ABCA11P, ANXA4, TCEAL4, RAC1, PMM2,
MIR4654, WBP4, UBE2T, LINC00235, PMPCA, HIPK3, MRPL22, GASK1B, PRKCH, NOTCH3, TPD52L2, BTD, SUGCT, YWHAH, MAP2K7, PEX26, WASF2, RNF44, PIK3C2G, YTHDF1, PTCD1, COPG1, SNORA17B, FKBP15, SUPT3H,
DSP, MIR149, RSRP1, LYRM2, SMCR8, CGGBP1, ABAT, JHY, MIR3928, UBXN1, COQ5, IFT46, TBC1D12, MGP, HIBADH, C2orf42, BOP1, ID3, WARS1, RHOA, BBOF1, GIN1, SCD, ALG14, PKP1,
PABPC1, SEC22A, XRCC2, TPD52L1, AGA, HNRNPLL, TATDN1, ARL6IP6, SNORA48, SYTL1, CHPF2, DNAJC27-AS1, TSLIG2, MNMIP1, PRMT9, NUDT4B, GDF15, CRYM, SACK1H, ZNF212, HECW2, ERRFI1, ZFAND2B, GPR107, PTPN2,
ALAS1, CFAP410, MALAT1, RPAIN, ZMAT3, NDUFA7, FAM32A, MARVELD2, IAH1, BCL9L, LOC401052, QSOX1, PDCD6, PSPH, LPXN, NEDD8-MDP1, NOP9, ESR2, ZNF561, DEPDC1B, RBM18, NR1H3, STRADA, TUBB3, MRPS33,
FOXK1, MAP3K1, MGST1, AIFM1, ZNF584, IRX3, RPL27, KPNA4, ALCAM, SNORA61, GK5, SDR39U1, MTF1, MIR3650, MVB12A, SLC30A1, YJU2B, TDG, HMCN1, TUT1, TUFM, WDR48, NUCKS1, NOTCH2NLA, LRRC45,
C2orf76, RUFY1, RCC1L, PGP, THUMPD3, SMIM14, PPP1R13L, NECAP2, KDM4A, SESN2, RAD51, MFSD12, CIART, JPX, NOP53, C11orf65, VGLL4, GPATCH8, TXNDC11, DNAJC2, DDX55, STRADB, CCDC148, ACBD5, TINF2,
SOX3, MIR3912, EPHA1, ACP2, ABHD13, C1orf174, ADCK2, DELE1, GFM1, AP1M2, TMEM88, C22orf39, ARMH3, ZNF281, RAB11A, NDUFV3, FOXJ2, SENP7, SND1, EIF3A, ROMO1, UBAP1, RB1, SNHG9, GOLGB1,
RBM33, CEP44, TMEM70, SULF1, ZNF684, ADGRF3, P4HA1, FDXR, LRWD1, HELQ, GTF3A, ARHGEF26-AS1, EOLA1, SAMD4B, AHI1-DT, NPHP3-ACAD11, COPS5, FIGN, CERS6, SLC71A1, ATP8A1, HSP90AB1, MIR200B, UGP2, PTCD3,
PDIK1L, MICOS10-NBL1, GPR87, HGFAC, IFRD2, H2BC17, VTCN1, MTRF1, ZNF768, MTERF1, LUC7L2, COQ8B, STT3A, SEC31A, CCDC97, RPL13A, SLIRP-OT1, CEL, FYCO1, CFAP119, UNC50, NRF1, MLKL, PLXNB2, SHLD2,
CYB561A3, METTL8, MIR4674, JUNB, YBEY, VPS26A, POLR1G, EIF2S2, FNBP4, ZNF282, ZNF436, BCL2L1, C11orf68, FUBP1, APH1B, CAPZA2, MSL3B, MIR181A2HG, H2BC6, ALKBH4, ATXN3, MIS18BP1, MCUR1, CISH, SIK1,
HYAL2, ARHGAP5-AS1, NUP133, ANKRD52, BRD3, EXOSC4, AUH, PRDX5, ARL5A, UBE3A, SON, TNK1, PAWR, AKR1A1, OGDH, INSIG2, ALG8, YME1L1, PWP1, PSCA, RFX5, AARD, IFI35, TNFRSF12A, PTPRK,
SRSF3, SCMH1, ZNF738, SH3BGRL3, VPS13B, PTPN12, CLUH, ZNF169, EDEM1, AASDHPPT, PSMD14, ALDH16A1, KAT7, NDUFB7, ERBB3, CERS5, WBP11, CD58, LOC100506497, TMEM87A, FLJ13224, ZFP36L2, CACYBP, STK40, LRBA,
ANKAR, RABL3, HMCES, GIGYF2, IL6R, PLK2, YES1, NBEAL1, SUPT6H
